Organism: Homo sapiens
Source: Harmonizome dataset GO Molecular Function Annotations 2025
Set type: molecular function
Association: gene-molecular function associations from curated gene annotations
Measurement: association by literature curation

Genes (7):
SLC2A10, SLC45A3, SLC17A5, SLC2A9, SLC45A4, SLC45A2, SLC45A1

Set: carbohydrate:proton symporter activity
Link: http://amigo.geneontology.org/amigo/term/GO:0005351
